Disease: steatocystoma multiplex
Species: Homo sapiens
Database: Rat Genome Database disease ontology annotations
Description: A sebaceous gland disease characterized by the presence of multiple benign sebaceous cysts that has material basis in heterozygous mutation in the KRT17 gene on chromosome 17q21.2.
Identifier: DOID:0111556
Synonyms: multiple sebaceous cyst; multiple sebaceous cysts
Parent terms: is a pachyonychia congenita; is a sebaceous gland disease
Child terms with annotated genes: Sebocystomatosis (1)
Evidence codes: EXP inferred from experiment; IAGP association of genotype and phenotype

Genes annotated directly (1):
- KRT17 (keratin 17): EXP from CTD; IAGP from OMIM; IAGP from ClinVar PMID:11809119; 3 more
